glycerol-3-phosphate dehydrogenase (NAD+) activity
Canis lupus familiaris, Gene Ontology annotations

Catalysis of the reaction: NAD+ + sn-glycerol 3-phosphate = dihydroxyacetone phosphate + H+ + NADH.

Identifier: GO:0141152
Synonyms: alpha-glycerol phosphate dehydrogenase (NAD) activity; alpha-glycerophosphate dehydrogenase (NAD) activity; glycerol phosphate dehydrogenase (NAD) activity; glycerol-3-phosphate dehydrogenase (NAD) activity; glycerol-3-phosphate dehydrogenase [NAD+] activity; glycerophosphate dehydrogenase (NAD) activity
Parent terms: is a glycerol-3-phosphate dehydrogenase [NAD(P)+] activity
Aspect: molecular function
Evidence codes: IEA electronic annotation

Genes annotated directly (2):
- GPD1 (glycerol-3-phosphate dehydrogenase 1): enables, IEA
- GPD1L (glycerol-3-phosphate dehydrogenase 1 like): enables, IEA
